Organism: Gallus gallus
Source: Gene Ontology annotations
Aspect: biological process
Evidence codes: IEA electronic annotation

Genes annotated directly (1):
- FUT7 (fucosyltransferase 7): involved in, IEA

Further genes annotated to more specific terms (4):
GCNT1 CHST2 ST3GAL4 FUT4

GO term: regulation of leukocyte tethering or rolling
Any process that modulates the frequency, rate or extent of leukocyte tethering or rolling.
Identifier: GO:1903236
Parent terms: is a regulation of cellular extravasation; is a regulation of leukocyte adhesion to vascular endothelial cell
Regulates: regulates leukocyte tethering or rolling
Child terms with annotated genes: positive regulation of leukocyte tethering or rolling (4)
